Organism: Homo sapiens
Source: Probes & Drugs

Targets (5):
- BLK (BLK proto-oncogene, Src family tyrosine kinase): biochemical pActivity 8.2
- BMX (BMX non-receptor tyrosine kinase): biochemical pActivity 9.0
- BTK (Bruton tyrosine kinase): inhibitor; covalent; biochemical pActivity 8.82; cellular pActivity 6.91; drug target
- TEC (tec protein tyrosine kinase): biochemical pActivity 9.1
- TXK (TXK tyrosine kinase): biochemical pActivity 8.92

Compound: rilzabrutinib
